leukocyte proliferation (GO:0070661)
Rattus norvegicus, miEAA, GO Annotations indirect mature

microRNAs (1):
rno-miR-127-3p
